# PMC6961210-mmc4.xlsx-Uterus UP-Gene Symbol

Organism: Homo sapiens
Source: Enrichr library Rummagene signatures
Set type: gene sets mined from supplementary tables of open-access papers
Resource: https://rummagene.com/

Labelled up (272):
ZNF266, HOXA9, BBIP1, TMEM74B, TRMT10B, ZNF99, RPL31, NEK4, ZGLP1, ZNF606, TBC1D32, RPS6KB1, ZNF354B, FBXO48, PRPF39, TRNAU1AP, ZNF383, AVIL, WASH6P, RBM4, LRCH3, FSCN2, GPS2, MRPL53, PNISR,
TMEM234, TVP23B, TAS2R46, TRIM34, CDK3, COX20, TAS2R31, ACCS, ENDOV, ANKHD1, SLC22A15, CRBN, PIGL, HNRNPU, COA5, CARF, RWDD3, RBM39, ALG13, ZNF276, NDUFA11, USP49, CLHC1, ZNF235, TARBP1,
AGO3, CENPC, POLE, RALGAPA1, SPACA6, AARSD1, EEF1AKMT2, PPP1R3E, PSTK, PRL, TTC21B, CCDC17, ZNF566, THOC1, TUBE1, ZXDC, UFSP1, TAS2R30, WASHC1, TAS2R45, MYSM1, AFMID, ZRSR2, TAS2R33, PHYKPL,
GP1BA, ZMAT1, NUDT17, NOD1, RMND5B, CFAP68, ZNF169, METAP1D, DDTL, ALKBH6, LNP1, ZNF562, ZBED5, ANKRD10, BMS1, GPHRA, ZNF446, RAD52, INTS6L, KRTCAP2, TYW5, TAS2R19, TM2D1, SPATA25, MLH3,
MIDEAS, LHX4, POLR2J2, SNX15, SANBR, ZNF3, DNASE1L2, ZRANB3, HEMK2, WDR5B, JMJD7-PLA2G4B, PCBD2, PRPF3, EID2B, CCDC125, ERMARD, ZNF839, ZNF107, ZNF880, NTN5, MAP3K12, LINS1, L3MBTL1, TRAPPC12, TAS2R43,
WASH3P, QTGAL, METTL25, GEN1, ZKSCAN3, NPHP3, POLR2J3, C1QTNF6, FAM228B, TVP23C-CDRT4, DGKE, EGFL8, EME1, GPHRB, VCPKMT, METTL23, IQCC, PHIP, IPO4, KLHDC1, ZNF91, EIF4A1, ZNF280D, ANAPC4, DIP2A,
ZNF729, ZNF846, ARGLU1, TIAL1, UQCC6, UPF3A, ERCC5, SETD4, KRABD5, PLA2G4B, ANKS3, ANKHD1-EIF4EBP3, TATDN1, TRIM13, SARNP, CCNT2, TEDC1, DDX19B, MTERF2, ACAD10, ADAT2, AMT, SMUG1, ZNF8, ZNF780A,
POLI, TAS2R20, ZNF561, MTRF1, ZMYM6, UVSSA, SFXN2, PILRB, THADA, WASH2P, WDR73, AP4B1, ZNF7, EXOG, NRIP2, HAUS7, RBM34, OGT, THUMPD2, RPL39, OSGEP, SARS2, TTC32, STRADA, GTF2IRD2,
TAS2R36, ZNF551, TRIM41, NAA16, ZSCAN30, ZRSR2P1, ZNF208, ANGEL2, MTCP1, NKTR, ZNF780B, LUC7L, TVP23C, BRF1, PIGG, MSANTD2, PAN3, DDX17, NUDT13, ZKSCAN4, ZNF655, DTWD1, IFT80, KHDC4, TRMU,
YTHDC2, MBLAC1, ASB3, FAM193B, ASIP, BOLA1, GK5, PTCD3, SETMAR, RPL36A, TRIM52, DNASE1, KCNMB3, DDT, SOX4, PTGES3L-AARSD1, RPL9, SLC25A53, POLR2J, CREBZF, GTF2IRD2B, TMEM183BP, PTBP2, KCNAB3, PWWP2A,
POLR2H, RABL2B, WASH4P, ZBTB25, CATSPER2, CCDC78, PRORP, TMEM183A, RABL2A, DMTF1, TTLL3, RSKR, ZNF292, ZNF180, GPR75-ASB3, PSMG4, ANKAR, PSMC1, TAS2R50, FAM149B1, NDST2, INTS4

Study: PMC6961210
